SPEM1 (Homo sapiens): relations recorded in curated interaction databases

SPEM1 interacts with PPP1R1A (IntAct/BioGRID) [PMID 26186194, 28514442, 33961781]; PRG2 (IntAct/BioGRID) [PMID 26186194, 28514442].